Disease: mismatch repair cancer syndrome
Species: Caenorhabditis elegans
Database: Alliance of Genome Resources disease annotations
Description: A syndrome characterized by predisposition for development of a broad spectrum of malignancies during childhood, including mainly brain, hematological and gastrointestinal cancers that has material basis in homozygous or compound heterozygous mutation in the mismatch repair genes MLH1, MSH2, MSH6, or PMS2 on chromosomes 3p22.2, 2p21-p16, 2p16.3, and 7p22.1, respectively.
Identifier: DOID:0112182
Synonyms: childhood cancer syndrome; CMMRDS; CMMR-D syndrome; CNS tumors with Familial polyposis of the colon; CONSTITUTIONAL MISMATCH REPAIR DEFICIENCY SYNDROME; mismatch repair cancer syndromes
Parent terms: is a autosomal recessive disease; is a Hereditary Neoplastic Syndromes; is a Brain Neoplasms; is a Colorectal Neoplasms
Evidence codes: IEA electronic annotation

Associated genes (9):
- daf-4 (Cell surface receptor daf-4;Serine/threonine-protein kinase receptor;receptor protein serine/threonine kinase): implicated via orthology, IEA based on TGFBR2 (Hsa)
- dpl-1 (Transcription factor dpl-1): implicated via orthology, IEA based on TFDP1 (Hsa)
- mlh-1 (DNA mismatch repair protein S5 domain-containing protein): implicated via orthology, IEA based on MLH1 (Hsa)
- msh-2 (DNA mismatch repair proteins mutS family domain-containing protein): implicated via orthology, IEA based on MSH2 (Hsa)
- msh-6 (DNA mismatch repair protein): implicated via orthology, IEA based on MSH6 (Hsa), MSH6 (Sce)
- oct-2 (Major facilitator superfamily (MFS) profile domain-containing protein): implicated via orthology, IEA based on SLC22A9 (Hsa)
- pms-2 (Mismatch repair endonuclease PMS2): implicated via orthology, IEA based on PMS2 (Hsa)
- pole-1 (DNA polymerase epsilon catalytic subunit): implicated via orthology, IEA based on POLE (Hsa)
- rnst-2 (Ribonuclease T2 protein rnst-2): implicated via orthology, IEA based on RNASET2 (Hsa)
